Gene set: igg immunoglobulin transcytosis in epithelial cells mediated by fcrn immunoglobulin receptor
Species: Homo sapiens
Database: Harmonizome dataset GO Biological Process Annotations
Description: The process of transporting IgG immunoglobulin, via transcytosis using the FcRn (also known as the neonatal Fc receptor; gene name FCGRT), from apical surface of an epithelial cell to the basolateral surface or vice versa depending on the location. This process is used for uptake of IgG from the milk in the gut in rodents, for transplacental transport of IgG from mother to embryo in humans, and for maintenance of a steady-state distribution of IgG across epithelial boundaries in general in adult mammals. (Gene Ontology, GO_0002416)
Link: http://amigo.geneontology.org/amigo/term/GO:0002416
Set type: biological process
Association: gene-biological process associations from curated gene annotations
Measurement: association by literature curation

Genes (1):
- FCGRT (Fc gamma receptor and transporter)
